Organism: Homo sapiens
Source: Enrichr library Jensen TISSUES
Set type: genes or proteins expressed in a tissue or cell type
Resource: http://tissues.jensenlab.org/

Genes (15):
GLA, BSX, DCAF7, SFMBT1, AGPS, TGDS, ACP4, ARAF, CHIA, PYDC1, HOTAIR, NUDT16, BORA, REXO4, PXYLP1

Gene list: Mucilage
